Organism: Mus musculus
Source: Rat Genome Database disease ontology annotations
Further genes annotated only to more specific terms: 5434
Evidence codes: IAGP association of genotype and phenotype; ISO sequence orthology

Genes annotated directly (29):
- Atl1 (atlastin GTPase 1): ISO from ClinVar PMID:15184642
- Cabp2 (calcium binding protein 2): ISO from ClinVar PMID:25741868
- Cacna1a (calcium channel, voltage-dependent, P/Q type, alpha 1A subunit): ISO from ClinVar PMID:25741868
- Col6a2 (collagen, type VI, alpha 2): ISO from ClinVar PMID:25741868
- Cyp27a1 (cytochrome P450, family 27, subfamily a, polypeptide 1): ISO from ClinVar PMID:10430841
- Dmd (dystrophin, muscular dystrophy): ISO from ClinVar PMID:16199547
- Dok7 (docking protein 7): ISO from ClinVar PMID:25741868
- Dysf (dysferlin): ISO from ClinVar PMID:16010686
- Ercc6 (excision repair cross-complementing rodent repair deficiency, complementation group 6): ISO from ClinVar PMID:18628313
- Gli1 (GLI-Kruppel family member GLI1): ISO from ClinVar PMID:25741868
- Gne (glucosamine (UDP-N-acetyl)-2-epimerase/N-acetylmannosamine kinase): ISO from ClinVar PMID:12497639
- Gnptg (N-acetylglucosamine-1-phosphotransferase, gamma subunit): ISO from ClinVar PMID:25741868
- Kif1a (kinesin family member 1A): ISO from ClinVar PMID:25741868
- Lama2 (laminin, alpha 2): ISO from ClinVar PMID:18700894
- Mapk8ip3 (mitogen-activated protein kinase 8 interacting protein 3): ISO from ClinVar PMID:25741868
- Mfn2 (mitofusin 2): ISO from ClinVar PMID:21326314
- Mn1 (Mn1 proto-oncogene, transcriptional regulator): ISO from ClinVar PMID:25741868
- Mre11a (MRE11A homolog A, double strand break repair nuclease): ISO from ClinVar PMID:10612394
- Naxd (NAD(P)HX dehydratase): ISO from ClinVar PMID:25741868
- Ndufv1 (NADH:ubiquinone oxidoreductase core subunit V1): ISO from ClinVar PMID:25741868
- Npr3 (natriuretic peptide receptor 3): IAGP PMID:10468599
- Plec (plectin): ISO from ClinVar PMID:25741868
- Pomt2 (protein-O-mannosyltransferase 2): ISO from ClinVar PMID:25741868
- Sart3 (squamous cell carcinoma antigen recognized by T cells 3): ISO from ClinVar PMID:37296101
- Slc26a3 (solute carrier family 26, member 3): ISO from ClinVar PMID:25741868
- Spg11 (SPG11, spatacsin vesicle trafficking associated): ISO from ClinVar PMID:19105190
- Sptbn2 (spectrin beta, non-erythrocytic 2): ISO from ClinVar PMID:25401298
- Stub1 (STIP1 homology and U-Box containing protein 1): ISO from ClinVar PMID:24719489
- Tanc2 (tetratricopeptide repeat, ankyrin repeat and coiled-coil containing 2): ISO from ClinVar PMID:25741868

Disease: musculoskeletal system disease
A disease of anatomical entity that occurs in the muscular and/or skeletal system.
Identifier: DOID:17
Synonyms: musculoskeletal disease; musculoskeletal diseases; orthopedic disorder; orthopedic disorders
Parent terms: is a disease of anatomical entity
Child terms with annotated genes: autoimmune disease of musculoskeletal system (979); musculoskeletal system cancer (1925); muscular disease (1362); bone disease (3946); cartilage disease (510); neuromuscular disease (1660); connective tissue disease (4450); BILIARY, RENAL, NEUROLOGIC, AND SKELETAL SYNDROME (1); Jaw Diseases (557); Foot Deformities (395); Musculoskeletal Abnormalities (1939); Foot Diseases (19); INTELLECTUAL DEVELOPMENTAL DISORDER WITH MUSCLE TONE ABNORMALITIES AND DISTAL SKELETAL DEFECTS (1); Hand Deformities (108); fasciitis (1)
